GO term: skeletal muscle organ development
Species: Mus musculus
Database: Gene Ontology annotations
Description: The progression of a skeletal muscle organ over time from its initial formation to its mature state. A skeletal muscle organ includes the skeletal muscle tissue and its associated connective tissue.
Identifier: GO:0060538
Parent terms: is a muscle organ development
Child terms with annotated genes: extraocular skeletal muscle development (5); skeletal muscle tissue development (165); diaphragm development (11)
Aspect: biological process
Evidence codes: IBA biological aspect of ancestor; IDA direct assay; IEA electronic annotation; IMP mutant phenotype; ISO sequence orthology

Genes annotated directly (13):
- Asnsd1 (asparagine synthetase domain containing 1): acts upstream of or within, IMP PMID:32638637
- Cntfr (ciliary neurotrophic factor receptor): acts upstream of or within, IMP (results in development of perineal muscle) PMID:10526311
- Col6a1 (collagen, type VI, alpha 1): acts upstream of or within, IMP PMID:26565691
- Des (desmin): involved in, IBA
- Fkrp (fukutin related protein): acts upstream of or within, IMP PMID:29625576
- Fxr1 (FMR1 autosomal homolog 1): involved in, IDA PMID:30770808; IEA; ISO
- Gmppa (GDP-mannose pyrophosphorylase A): acts upstream of or within, IMP PMID:33755596
- Large1 (LARGE xylosyl- and glucuronyltransferase 1): involved in, IDA PMID:24132234
- Mymx (myomixer, myoblast fusion factor): involved in, IMP PMID:28386024; IMP PMID:28569745; IMP PMID:28569755; IEA; 1 more
- Negr1 (neuronal growth regulator 1): acts upstream of or within, IMP PMID:31086253
- Pax3 (paired box 3): acts upstream of or within, IMP (results in development of biceps brachii) PMID:24443808; IMP (results in development of triceps brachii) PMID:24443808 | involved in, IEA
- Pax7 (paired box 7): involved in, IEA
- Scn11a (sodium channel, voltage-gated, type XI, alpha): involved in, IMP PMID:32817686

Further genes annotated to more specific terms (166):
Abcc9, Acta1, Ankrd1, Ankrd2, Ankrd33, Ark2n, Arrdc2, Asb2, Ass1, Atf3, B4galnt2, Bcl9, Bcl9l, Bin3, Btg2, Cacna1s, Casq1, Cav1, Cav2, Ccnt2, Cdk5, Cdon, Cfl2, Cflar, Chrna1,
Chrnd, Cited2, Cntnap1, Cntnap2, Col19a1, Cops2, Crhr2, Disp1, Dll1, Dmd, Dmrta2, Dner, Eef2, Egr1, Egr2, Eln, Emd, Eomes, Ep300, Ero1a, Fer1l6, Fgfrl1, Fktn, Flnb, Fos,
Foxl2, Foxn2, Foxp1, Foxp2, Gata4, Gpcpd1, Gpx1, Gtf3c5, Heyl, Hivep3, Hlf, Hlx, Hmg20b, Homer1, Hoxd10, Hoxd9, Hsd17b1, Hspa8, Kel, Klf5, Klhl40, Klhl41, Lemd2, Lemd3, Lmod3,
Maff, Mapk14, Mbnl1, Med20, Mef2c, Mef2d, Megf10, Meox2, Met, Mettl21c, Mettl8, Mnx1, Msc, Mstn, Myc, Myf5, Myf6, Myh14, Myh15, Myl6, Myl6b, Mylk2, Mylpf, Myod1, Myog,
Myom1, Myorg, Myoz1, Myoz2, Myoz3, Myt1, Neurl1a, Nf1, Nfatc3, Nfix, Notch1, Nphs1, Nr2f2, Nr4a1, Nupr1, P2rx2, Pax5, Phox2b, Pitx1, Pitx2, Plagl1, Plec, Pmp22, Popdc1, Ppif,
Ppp3ca, Ppp3cb, Psma6, Rb1, Rcan1, Rhoa, Rtl1, Ryr1, Sap30, Scx, Selenon, Sin3b, Six1, Six4, Ski, Skil, Smo, Smyd1, Snhg15, Snw1, Sox11, Sox8, Spg11, Srpk3, Stac3,
Stra6, Svil, Synb, Tcf21, Tgfb1, Vamp5, Vax1, Vgll2, Vps54, Vrk3, Wnt10b, Wnt3a, Wt1, Xk, Zbtb18, Zfp689
